Organism: Mus musculus
Source: Enrichr library CORUM
Set type: subunits of a protein complex or assembly
Resource: http://mips.helmholtz-muenchen.de/genre/proj/corum/

Genes (40):
- Coxfa4 (cytochrome c oxidase associated subunit FA4)
- Gm3192 (predicted gene 3192)
- Gm4459 (predicted gene 4459)
- Gm6444 (predicted gene 6444)
- LOC100046519
- LOC631040
- mt-Nd1 (NADH dehydrogenase 1, mitochondrial)
- mt-Nd3 (NADH dehydrogenase 3, mitochondrial)
- mt-Nd4 (NADH dehydrogenase 4, mitochondrial)
- Ndufa1 (NADH:ubiquinone oxidoreductase subunit A1)
- Ndufa10 (NADH:ubiquinone oxidoreductase subunit A10)
- Ndufa11 (NADH:ubiquinone oxidoreductase subunit A11)
- Ndufa12 (NADH:ubiquinone oxidoreductase subunit A12)
- Ndufa13 (NADH:ubiquinone oxidoreductase subunit A13)
- Ndufa2 (NADH:ubiquinone oxidoreductase subunit A2)
- Ndufa3 (NADH:ubiquinone oxidoreductase subunit A3)
- Ndufa5 (NADH:ubiquinone oxidoreductase subunit A5)
- Ndufa6 (NADH:ubiquinone oxidoreductase subunit A6)
- Ndufa7 (NADH:ubiquinone oxidoreductase subunit A7)
- Ndufa8 (NADH:ubiquinone oxidoreductase subunit A8)
- Ndufa9 (NADH:ubiquinone oxidoreductase subunit A9)
- Ndufb10 (NADH:ubiquinone oxidoreductase subunit B10)
- Ndufb2 (NADH:ubiquinone oxidoreductase subunit B2)
- Ndufb4 (NADH:ubiquinone oxidoreductase subunit B4)
- Ndufb5 (NADH:ubiquinone oxidoreductase subunit B5)
- Ndufb6 (NADH:ubiquinone oxidoreductase subunit B6)
- Ndufb7 (NADH:ubiquinone oxidoreductase subunit B7)
- Ndufb8 (NADH:ubiquinone oxidoreductase subunit B8)
- Ndufb9 (NADH:ubiquinone oxidoreductase subunit B9)
- Ndufc2 (NADH:ubiquinone oxidoreductase subunit C2)
- Ndufs1 (NADH:ubiquinone oxidoreductase core subunit S1)
- Ndufs2 (NADH:ubiquinone oxidoreductase core subunit S2)
- Ndufs3 (NADH:ubiquinone oxidoreductase core subunit S3)
- Ndufs4 (NADH:ubiquinone oxidoreductase core subunit S4)
- Ndufs5 (NADH:ubiquinone oxidoreductase core subunit S5)
- Ndufs7 (NADH:ubiquinone oxidoreductase core subunit S7)
- Ndufs8 (NADH:ubiquinone oxidoreductase core subunit S8)
- Ndufv1 (NADH:ubiquinone oxidoreductase core subunit V1)
- Ndufv2 (NADH:ubiquinone oxidoreductase core subunit V2)
- Ndufv3 (NADH:ubiquinone oxidoreductase core subunit V3)

Gene set: Respiratory chain complex I, mitochondrial (mouse)
